Organism: Danio rerio
Source: Alliance of Genome Resources disease annotations
Evidence codes: IEA electronic annotation

Associated genes (1):
- gfm2 (GTP dependent ribosome recycling factor mitochondrial 2): implicated via orthology, IEA based on GFM2 (Hsa)

Disease: combined oxidative phosphorylation deficiency 39
A combined oxidative phosphorylation deficiency that has material basis in homozygous or compound heterozygous mutation in the GFM2 gene on chromosome 5q13.3.
Identifier: DOID:0111475
Synonyms: COXPD39; GFM2-RELATED CONDITION
Parent terms: is a autosomal recessive disease; is a combined oxidative phosphorylation deficiency
